Organism: Homo sapiens
Source: miEAA, MNDR precursor

microRNAs (1):
hsa-let-7b

microRNA set: Tick-borne encephalitis
